# HeadandNeck_Bredel06_250genes

Organism: Homo sapiens
Source: GeneSigDB
Tissue: Head and Neck Cancer
Study organism: Human
Platform: Custom cDNA Array
Source paper: PMID 16365179, TableA31

Table A3. 141 resistance associated transcripts  identified by non-parametric t-test (p  0.01) filtering after SAM (q  0.005)  log2 expression values are parentally transformed

Genes (189):
ABCC2, ABCG5, AC005083.1, ADPRM, AGR3, AKR1B1, AKR1C1, ALDH1A3, ANK2, ANKRD1, AP1S2, APC, ARF1, ARRDC2, B4GALNT4, BMP5, CADM1, CCL2, CCL4L2, CCN4, CCND1, CD34, CD44, CDH13, CDH6,
CDKN1C, CHD2, CLIP1, COL1A1, CSF2, CSGALNACT1, CSRP3, CXCL1, CXCL2, DEF6, DHRS3, DHX37, DMRTC2, DNA2, DYRK1B, EDNRA, EHF, EIF4A2, ELMO1, EP400P1, ETV1, EXTL1, FAABTP, FAM120B, FAM89A,
FANCC, FBXO32, FHL2, FMO5, FOXF2, FUT8, GABRA2, GALNT15, GARNL3, GFOD3P, GLRB, GOLGA4, GOLGA8A, HECTD4, HHAT, IFIT1, IGF2, IL11, IL1R1, IL6, INHBA, IPO4, IQCK, ITGB8, KCNAB2,
KCNJ5-AS1, KRT8, LBP, LDAF1, LIF, LINS1, LMAN1L, LMTK2, LRRC61, MASP1, MECOM, MEG3, MGMT, MGST2, MLPH, MPST, MT1E, MT1F, MT1X, MTURN, NBL1, NFAT5, NFIB, NFIX, NFKBIA,
NIN, NKD2, NOTCH2NLA, NPAS2, NPL, NR2F1, P3H3, PAPPA, PCDHB15, PDE5A, PGM2, PHC2, PHLDA1, PIK3C3, PIK3CD, PIM3, PITPNC1, PLEKHG5, POLG2, POPDC3, PREX1, PRKAA2, PRRX2, PRSS12, PSD3,
QPCT, RAB27B, RALGAPA2, RBM19, RGCC, RGP1, RHOBTB3, RND3, RPL37, RUMY1, S1PR3, SAT1, SCAMP5, SCN8A, SDC1, SEMA3A, SERPINB1, SF1, SGMS2, SLC14A1, SLC15A2, SLC22A5, SLC25A45, SLPI, SMAP2,
SOD2, SOX9, SPARC, SPATA12, SPEN, SQLE, ST3GAL1, STC1, STXBP6, SYNPO2, TAGLN, TBX3, TCIM, TDRP, TENT5C, TFAP2C, TFDP1, TFPI2, THBD, TMEM158, TMPRSS15, TNC, TNFAIP3, TNFRSF19, TNFSF10,
TPD52L1, TRIM50, TULP3, VAMP4, VAT1L, VLDLR, WASF2, WFDC1, WNT5A, ZC3H12A, ZC3H13, ZNF285, ZNF638, ZNF655
